Set: Severe combined immunodeficiency atypical
Species: Homo sapiens
Database: Enrichr library Rare Diseases AutoRIF ARCHS4 Predictions
Set type: genes associated with a disease
Resource: https://amp.pharm.mssm.edu/geneshot/

Genes (200):
AC013264.1, ACAP1, ADAM8, ADCY7, ADGRE2, ADGRE5, AKNA, AOAH, APBB1IP, APOBR, APOL3, APOL6, ARAP1, ARHGAP25, ARHGAP27, ARHGAP30, ARHGAP4, ARHGAP45, ARHGAP9, ARHGDIB, ARHGEF1, ARRB2, ATP2A3, B2M, BTN3A1,
BTN3A3, CARD11, CARMIL2, CASP4, CCDC88B, CD37, CD3E, CD4, CD48, CD53, CDC42SE1, CLEC2D, CORO1A, CORO7, CSF2RB, CSK, CTSS, CYLD, CYTH1, CYTH4, CYTIP, DEF6, DENND1C, DENND2D, DHX58,
DOCK10, DOCK2, DOCK8, DPEP2, DTX3L, ELF4, ETS1, EVI2B, FERMT3, FGD3, FGR, FMNL1, FNBP1, FYB1, GBP2, GIMAP5, GMIP, GPR132, GPSM3, GRK2, GRK6, GVINP1, HCK, HCLS1, HLA-A,
HLA-B, HLA-E, ICAM3, IFI16, IKZF1, IL10RA, IL16, IL17RA, IL4R, IL6R, IL7R, INPP5D, IRF1, IRF5, IRF9, ISG20, ITGAL, ITGAX, ITK, JAK3, KLF13, LAPTM5, LCP1, LCP2, LGALS9,
LILRB1, LILRB2, LILRB3, LIMD2, LITAF, LPXN, LSP1, LYN, MAP4K1, MBNL1, MOB3A, MX2, MYO1F, MYO1G, MYO9B, NBEAL2, NCF1, NCF1B, NCF2, NCF4, NCKAP1L, NFKB1, NFKB2, NLRC5, NOD2,
OAS2, P2RY8, PARP14, PARVG, PIK3AP1, PIK3CD, PIK3CG, PIK3R5, PILRA, PLCB2, PPM1M, PPP1R18, PRKCD, PRKCH, PSD4, PSTPIP1, PTK2B, PTPN6, PTPRC, RAC2, RASAL3, RASGRP2, RASSF5, RCSD1, RELB,
RHOG, RIN3, RIPOR2, RNF166, RNF19B, RNF213, RPS6KA1, RUNX3, SAMSN1, SASH3, SBNO2, SELPLG, SEPTIN1, SH3BP1, SIPA1, SMAP2, SP110, STAT5A, STAT5B, STAT6, STK10, STK4, STX11, STXBP2, SUN2,
TAGAP, TAP1, TBC1D10C, TCIRG1, TEP1, TGFB1, THEMIS2, TLR2, TLR8, TMC6, TMC8, TNFAIP8, TNFRSF14, TNFRSF1B, TNIP1, TRAF1, TRAF3IP3, TRIM22, TRIM25, UNC13D, VASP, VAV1, VSIR, WAS, WIPF1
